mitophagy: decreased (ginsenoside Rg1)
Saccharomyces cerevisiae S288C, Saccharomyces Genome Database phenotype annotations

Parent terms: is a mitophagy: decreased

Genes whose perturbation gives this phenotype (1):
- SSE1 (adenyl-nucleotide exchange factor SSE1): null, classical genetics, null mutant shows no significant change in mitophagy after ginsenoside Rg1 treatment in contrast to  PMID:41453500
